Organism: Mus musculus
Source: miEAA, miRWalk Diseases mature

microRNAs (2):
mmu-miR-155-5p, mmu-miR-326-3p

microRNA set: Autoimmune Diseases
